Organism: Rattus norvegicus
Source: Gene Ontology annotations
Aspect: biological process
Evidence codes: IEA electronic annotation; ISO sequence orthology; ISS sequence or structural similarity

Genes annotated directly (5):
- Prkcq (protein kinase C, theta): involved in, ISS; ISO
- Mir301a (microRNA 301a): acts upstream of or within, ISO
- Il23a (interleukin 23 subunit alpha): involved in, IEA; ISO
- Card9 (caspase recruitment domain family, member 9): involved in, IEA; ISO
- Nlrp10 (NLR family, pyrin domain containing 10): involved in, IEA; ISO

Genes annotated directly: involved in, ISO (4):
- Arid5a (AT-rich interaction domain 5A)
- Clec4a (C-type lectin domain family 4, member A)
- Clec7a (C-type lectin domain containing 7A)
- Il12b (interleukin 12B)

Further genes annotated to more specific terms (9):
- Ep300 (EP300 lysine acetyltransferase)
- Nlrp3 (NLR family, pyrin domain containing 3)
- Nfkbiz (NFKB inhibitor zeta)
- Brd4 (bromodomain containing 4)
- Brd2 (bromodomain containing 2)
- Malt1 (MALT1 paracaspase)
- Opa1 (OPA1, mitochondrial dynamin like GTPase)
- Nfkbid (NFKB inhibitor delta)
- Mir326 (microRNA 326)

GO term: positive regulation of T-helper 17 type immune response
Any process that activates or increases the frequency, rate or extent of T-helper 17 type immune response.
Identifier: GO:2000318
Synonyms: positive regulation of Th17 immune response
Parent terms: is a positive regulation of adaptive immune response based on somatic recombination of immune receptors built from immunoglobulin superfamily domains; is a regulation of T-helper 17 type immune response
Regulates: positively regulates T-helper 17 type immune response
Child terms with annotated genes: positive regulation of T-helper 17 cell differentiation (10)
